DIFLUBENZURON
Homo sapiens, DSigDB

Evidence: PubChem bioassay activity

Targets (3):
- AHR (aryl hydrocarbon receptor): Potency 0.0971 uM; AhR Potency (uM) 0.142208 uM; AhR Potency (uM) 0.331493 uM; Potency 0.6113 uM
- ESR1 (estrogen receptor 1): Potency 2.4337 uM
- RXRA (retinoid X receptor alpha): Potency 15.8489 uM
